Gene set: MP_HYPOXIA
Species: Mus musculus
Database: MSigDB 2026.2.Mm, Mammalian Phenotype Ontology
Description: reduced oxygenation of body tissues resulting in the decreased pressure of this component of body gases; commonly due to hypoxemia
Exact source: MP:0005039

Members (33):
Edn1, Dhcr7, Comt, Hmox2, Stac3, Atf2, Ndn, Grid2, Fgf9, Ednrb, Fosl2, Ttn, Lif, Tmem38b, Gad1, Usp22, Gsx2, Mymx, Rb1, Hif1a, Xdh, Pfkm, Epo, Flvcr2, Mb,
Cldn2, Egfl7, Lama4, Tfrc, Tal1, Scn2a, Edn2, Hnrnpa3
